Disease: 46,XY sex reversal 8
Species: Caenorhabditis elegans
Database: Alliance of Genome Resources disease annotations
Description: A 46 XY sex reversal characterized by an XY karyotype, phenotypically female genitalia and failure to develop secondary sexual characteristics at puberty including menstruation that has material basis in homozygous or compound heterozygous mutation in the AKR1C2 gene on chromosome 10p15.1.
Identifier: DOID:0111773
Synonyms: 46,XY DISORDER OF SEX DEVELOPMENT DUE TO TESTICULAR 17,20-DESMOLASE DEFICIENCY; male pseudohermaphroditism due to deficiency of testicular 17,20-desmolase; SRXY8; TDD
Parent terms: is a autosomal recessive disease; is a 46,XY complete gonadal dysgenesis
Evidence codes: IEA electronic annotation

Associated genes (7):
- C01G5.5 (NADP-dependent oxidoreductase domain-containing protein): implicated via orthology, IEA based on AKR1C2 (Hsa), AKR1C4 (Hsa)
- C07D8.6 (NADP-dependent oxidoreductase domain-containing protein): implicated via orthology, IEA based on AKR1C2 (Hsa), AKR1C4 (Hsa)
- C56G3.2 (NADP-dependent oxidoreductase domain-containing protein): implicated via orthology, IEA based on AKR1C2 (Hsa), AKR1C4 (Hsa)
- exc-15 (NADP-dependent oxidoreductase domain-containing protein): implicated via orthology, IEA based on AKR1C2 (Hsa), AKR1C4 (Hsa)
- F53F1.2 (NADP-dependent oxidoreductase domain-containing protein): implicated via orthology, IEA based on AKR1C2 (Hsa), AKR1C4 (Hsa)
- Y39G8B.1 (NADP-dependent oxidoreductase domain-containing protein): implicated via orthology, IEA based on AKR1C2 (Hsa), AKR1C4 (Hsa)
- ZC443.1 (NADP-dependent oxidoreductase domain-containing protein): implicated via orthology, IEA based on AKR1C2 (Hsa), AKR1C4 (Hsa)
